S117
Homo sapiens, Harmonizome dataset CCLE Cell Line Gene Mutation Profiles

Set type: cell line
Association: gene-cell line associations by mutation of gene in cell line
Measurement: gene mutation by hybrid capture sequencing

Genes (98):
- NFIA (nuclear factor I A)
- EPHA3 (EPH receptor A3)
- PGR (progesterone receptor)
- HIF1A (hypoxia inducible factor 1 subunit alpha)
- DDR2 (discoidin domain receptor tyrosine kinase 2)
- MGA (MAX dimerization protein MGA)
- NOTCH1 (notch receptor 1)
- EDN1 (endothelin 1)
- PHF3 (PHD finger protein 3)
- MAST3 (microtubule associated serine/threonine kinase 3)
- PGGT1B (protein geranylgeranyltransferase type I subunit beta)
- PRRX1 (paired related homeobox 1)
- PDK1 (pyruvate dehydrogenase kinase 1)
- DYRK1A (dual specificity tyrosine phosphorylation regulated kinase 1A)
- GUCY2C (guanylate cyclase 2C)
- TP53 (tumor protein p53)
- UNC13C (unc-13 homolog C)
- EPHA6 (EPH receptor A6)
- HOXD10 (homeobox D10)
- ILK (integrin linked kinase)
- PRKDC (protein kinase, DNA-activated, catalytic subunit)
- CDH11 (cadherin 11)
- CSMD3 (CUB and Sushi multiple domains 3)
- ITPR2 (inositol 1,4,5-trisphosphate receptor type 2)
- ALPK2 (alpha kinase 2)
- LRP1 (LDL receptor related protein 1)
- NUP214 (nucleoporin 214)
- ABI1 (abl interactor 1)
- TRIP11 (thyroid hormone receptor interactor 11)
- PCM1 (pericentriolar material 1)
- MLLT10 (MLLT10 histone lysine methyltransferase DOT1L cofactor)
- EIF4G1 (eukaryotic translation initiation factor 4 gamma 1)
- ROBO2 (roundabout guidance receptor 2)
- DCLK3 (doublecortin like kinase 3)
- MAPKAPK3 (MAPK activated protein kinase 3)
- IL17RD (interleukin 17 receptor D)
- AKAP12 (A-kinase anchoring protein 12)
- GRIN2A (glutamate ionotropic receptor NMDA type subunit 2A)
- MAP3K14 (mitogen-activated protein kinase kinase kinase 14)
- DST (dystonin)
- NPM1 (nucleophosmin 1)
- CYP1B1 (cytochrome P450 family 1 subfamily B member 1)
- NSD3 (nuclear receptor binding SET domain protein 3)
- TTBK1 (tau tubulin kinase 1)
- CSF1R (colony stimulating factor 1 receptor)
- VPS13B (vacuolar protein sorting 13 homolog B)
- VCPIP1 (valosin containing protein interacting protein 1)
- GRIA3 (glutamate ionotropic receptor AMPA type subunit 3)
- PBX1 (PBX homeobox 1)
- NF1 (neurofibromin 1)
- MAML3 (mastermind like transcriptional coactivator 3)
- CDK11B (cyclin dependent kinase 11B)
- DDX6 (DEAD-box helicase 6)
- KALRN (kalirin RhoGEF kinase)
- PIKFYVE (phosphoinositide kinase, FYVE-type zinc finger containing)
- POMK (protein O-mannose kinase)
- MAPK6 (mitogen-activated protein kinase 6)
- NIPBL (NIPBL cohesin loading factor)
- TNFRSF11B (TNF receptor superfamily member 11b)
- EPHB6 (EPH receptor B6)
- NCAM1 (neural cell adhesion molecule 1)
- STK25 (serine/threonine kinase 25)
- VEGFC (vascular endothelial growth factor C)
- KLK7 (kallikrein related peptidase 7)
- AURKC (aurora kinase C)
- CLK1 (CDC like kinase 1)
- BMP4 (bone morphogenetic protein 4)
- PAX3 (paired box 3)
- TAF15 (TATA-box binding protein associated factor 15)
- BCR (BCR activator of RhoGEF and GTPase)
- NR1H2 (nuclear receptor subfamily 1 group H member 2)
- ACVR2A (activin A receptor type 2A)
- CLTCL1 (clathrin heavy chain like 1)
- FGFR3 (fibroblast growth factor receptor 3)
- ETV1 (ETS variant transcription factor 1)
- EGF (epidermal growth factor)
- DNAH8 (dynein axonemal heavy chain 8)
- RAPGEF2 (Rap guanine nucleotide exchange factor 2)
- CEP43 (centrosomal protein 43)
- PDGFRA (platelet derived growth factor receptor alpha)
- MAP3K20 (mitogen-activated protein kinase kinase kinase 20)
- ARFGEF1 (ARF guanine nucleotide exchange factor 1)
- ACACA (acetyl-CoA carboxylase alpha)
- ADAM32 (ADAM metallopeptidase domain 32)
- MAP3K1 (mitogen-activated protein kinase kinase kinase 1)
- PRKACG (protein kinase cAMP-activated catalytic subunit gamma)
- MAF (MAF bZIP transcription factor)
- EIF4A2 (eukaryotic translation initiation factor 4A2)
- TAF1L (TATA-box binding protein associated factor 1 like)
- FMN2 (formin 2)
- MPPED2 (metallophosphoesterase domain containing 2)
- ALPK1 (alpha kinase 1)
- STK31 (serine/threonine kinase 31)
- MAML2 (mastermind like transcriptional coactivator 2)
- TMPO (thymopoietin)
- CARD9 (caspase recruitment domain family member 9)
- ADAM28 (ADAM metallopeptidase domain 28)
- FN1 (fibronectin 1)
